# GOBP_G_PROTEIN_COUPLED_PURINERGIC_RECEPTOR_SIGNALING_PATHWAY

Organism: Homo sapiens
Source: MSigDB 2026.2.Hs, GO biological process

G protein-coupled purinergic receptor signaling pathway

Members (10):
GNAI2, ADORA2B, ADA, ADORA2A, P2RY12, NECAB2, ADORA1, ACP3, ADORA3, P2RY1

Exact source: GO:0035588
